Organism: Rattus norvegicus
Source: miEAA, GO Annotations indirect mature

microRNAs (1):
- rno-miR-30a-5p

microRNA set: response to iron(II) ion (GO:0010040)
